Btaf1
Mus musculus, miEAA, miRTarBase mature

microRNAs (16):
mmu-miR-129-1-3p, mmu-miR-129-2-3p, mmu-miR-181a-5p, mmu-miR-1896, mmu-miR-3064-5p, mmu-miR-3085-3p, mmu-miR-3087-3p, mmu-miR-3110-5p, mmu-miR-3470a, mmu-miR-5125, mmu-miR-544-5p, mmu-miR-669a-5p, mmu-miR-669f-5p, mmu-miR-669l-5p, mmu-miR-669p-5p, mmu-miR-762
